Organism: Homo sapiens
Source: ChEA3 tissue library, all tissues
Content: genes co-expressed with the factor in samples of this tissue

Co-expressed genes (300):
RBP3, IMPG2, TNNC2, MYOT, MYL1, TNNI2, CACNA1S, CASQ1, SLN, ENO3, MYOZ1, PYGM, TRDN, APOBEC2, SMYD1, TNNT3, TXLNB, SMTNL1, ATP2A1, MYBPC2, LRRC39, PPP1R3A, MYADML2, C10orf71, TMOD4,
SGCA, CKM, AMPD1, SMTNL2, TRPM1, ANKRD23, MYBPC1, MYLK2, KLHL41, FITM1, KLHL40, NT5C1A, CA3, ADSS1, RP11-766F14.2, FBP2, DHRS7C, ACTA1, CACNG1, ACTN3, SCN4A, KLHL38, TMEM38A, MYOM1, MYH2,
MYF6, TRIM54, SYPL2, SHISA4, RYR1, RPL3L, SMCO1, SRL, UNC45B, PGM1, AGL, TNNT1, SMPX, MYL11, HJV, PGAM2, ABRA, ALPK3, ART1, TNNC1, STAC3, PPP1R3C, UCP3, OBSCN, YIPF7,
PEBP4, DUSP13B, JPH1, LDB3, ASB10, XIRP2, SLC45A2, GPR143, LMOD2, MYPN, PDLIM3, PERM1, TCAP, VGLL2, COX6A2, CSRP3, CAP2, PPDPFL, SH3BGR, CORO6, NEB, STYXL2, RBM24, GNB3, LRRC14B,
MYCN, FBXO40, TTN, RPL7P3, TNNI1, PLPP7, ASB2, MB, COL22A1, PRKAG3, EXOC3, JPH2, CMYA5, FHL3, PPARGC1A, MYOZ3, KLHL31, SLC25A4, DUSP29, USP13, MYOM3, EGFLAM, SGCG, CAVIN4, SVIL,
DUSP26, CAND2, ACTN2, MSS51, OTOR, TMEM52, SEMA6C, SLC1A7, MITF, TCEA3, NT5DC3, MYH1, ASB11, CACNA2D1, PFKM, FYCO1, COQ8A, CALML6, TMOD1, LRRC2, ITIH6, KCNJ12, ABLIM2, NRAP, FHL1,
ABCC8, CTNNA3, POPDC3, HADH, PLN, RTN2, LHX3, SYNPO2L, MYL3, CLCN1, PDE4DIP, LRRC20, PFKFB1, BIN1, PHACTR1, CKMT2, NRL, CH17-472G23.4, S100A1, SPEG, CLIC5, MYO18B, XPO4, NNT, PROB1,
MYH7, PMEL, KBTBD12, FAAHP1, ANKRD2, TPM2, ART3, SYNPO, PHKA1, MYOM2, PCSK1, AC013461.1, NBAS, MAFA, PCBP4, APOD, PPP1R1A, SNTA1, WI2-1896O14.1, ZYG11B, FXYD1, TACC2, PACSIN3, CHRND, RP11-451G4.2,
PARVB, HSPB2, RRAGD, CACNB1, ACHE, PPP2R3A, MIA, NEURL1, SRPK3, PKIA, MUSTN1, HSPB8, TRIM63, CFL2, ITGB1BP2, GAMT, HRC, STBD1, ENTREP1, ADPRHL1, ZNF287, PCARE, SLC25A12, INS, HSPB2-C11orf52,
ASB15, KCNV2, RIMBP2, AC024937.4, MLIP, RORB, PDLIM5, HHATL, HSPB6, RP11-3K24.2, ASB5, HSPB7, MACROD1, IAPP, PFKFB2, PTP4A3, SCGN, NEUROD4, MYOZ2, SOX10, XIRP1, DCAF6, KCNJ11, G6PC2, IDI2,
KLHL34, FAM47E-STBD1, AC007325.4, ACAT1, PRKAA2, ANKRD39, CYB5R1, SLC24A5, PDC, GLP1R, SMC6, AGBL1, ALPK2, UBR3, POPDC1, NMRK2, SYNM, WSCD2, COQ10A, PLCD4, VSX2, ADCYAP1, FSD2, SLC5A4, GPD1L,
HSPB3, TYRP1, KCNS3, RORC, TBC1D7, TECRL, KIF13A, MCC, LNPK, ERO1B, GSTP1, CAV3, TYR, CCDC141, CASR, GYS1, AC096949.1, PHKG1, MLANA, PDE6H, AK1, AKAP6, QPCT, CADPS, NNAT

Transcription factor: RXRG (retinoid X receptor gamma)
